# Bardet-Biedl syndrome 6

Organism: Homo sapiens
Source: GenCC gene-disease validity submissions

Genes (1):
- MKKS (MKKS centrosomal shuttling protein): strong (autosomal recessive, Genomics England PanelApp); strong (autosomal recessive, Labcorp Genetics (formerly Invitae)) PMID:250716 PMID:251096

Identifier: MONDO:0011523
